Organism: Gallus gallus
Source: Gene Ontology annotations
Aspect: biological process
Evidence codes: IBA biological aspect of ancestor; IEA electronic annotation; ISS sequence or structural similarity; TAS traceable author statement

Genes annotated directly (3):
- HAGH (hydroxyacylglutathione hydrolase): involved in, TAS PMID:17258485
- LOC770996 (L-gulonolactone oxidase-like): involved in, IBA; IEA
- RGN (regucalcin): involved in, IEA; ISS

GO term: L-ascorbic acid biosynthetic process
The chemical reactions and pathways resulting in the formation of L-ascorbic acid; L-ascorbic acid ionizes to give L-ascorbate, (2R)-2-[(1S)-1,2-dihydroxyethyl]-4-hydroxy-5-oxo-2,5-dihydrofuran-3-olate, which is required as a cofactor in the oxidation of prolyl residues to hydroxyprolyl, and other reactions.
Identifier: GO:0019853
Synonyms: ascorbate biosynthesis; ascorbate biosynthetic process; L-ascorbic acid anabolism; L-ascorbic acid biosynthesis; L-ascorbic acid formation; L-ascorbic acid synthesis
Parent terms: is a L-ascorbic acid metabolic process; is a water-soluble vitamin biosynthetic process; is a monosaccharide biosynthetic process; is a carboxylic acid biosynthetic process; is a lactone biosynthetic process
